blasts
Homo sapiens, Harmonizome dataset GeneRIF Biological Term Annotations

Set type: biological term
Association: gene-biological term associations from literature-supported statements describing functions of genes
Measurement: association by literature curation

Genes (94):
- ABCB1 (ATP binding cassette subfamily B member 1)
- ABCC1 (ATP binding cassette subfamily C member 1 (ABCC1 blood group))
- ABL1 (ABL proto-oncogene 1, non-receptor tyrosine kinase)
- ACE (angiotensin I converting enzyme)
- AKT1 (AKT serine/threonine kinase 1)
- ALCAM (activated leukocyte cell adhesion molecule)
- ANPEP (alanyl aminopeptidase, membrane)
- ASXL1 (ASXL transcriptional regulator 1)
- B2M (beta-2-microglobulin)
- BAALC (BAALC binder of MAP3K1 and KLF4)
- BCL2L1 (BCL2 like 1)
- BCL2L11 (BCL2 like 11)
- BCR (BCR activator of RhoGEF and GTPase)
- CBL (Cbl proto-oncogene)
- CCL19 (C-C motif chemokine ligand 19)
- CCL21 (C-C motif chemokine ligand 21)
- CD14 (CD14 molecule)
- CD274 (CD274 molecule)
- CD34 (CD34 molecule)
- CD38 (CD38 molecule)
- CD40 (CD40 molecule)
- CD40LG (CD40 ligand)
- CD74 (CD74 molecule)
- CDKN1A (cyclin dependent kinase inhibitor 1A)
- CDKN2A (cyclin dependent kinase inhibitor 2A)
- CFLAR (CASP8 and FADD like apoptosis regulator)
- CSF2 (colony stimulating factor 2)
- CSF3 (colony stimulating factor 3)
- CSF3R (colony stimulating factor 3 receptor)
- CTCF (CCCTC-binding factor)
- CXCL8 (C-X-C motif chemokine ligand 8)
- DICER1 (dicer 1, ribonuclease III)
- DNMT3B (DNA methyltransferase 3 beta)
- FAS (Fas cell surface death receptor)
- FASLG (Fas ligand)
- FLT3 (fms related receptor tyrosine kinase 3)
- FTH1 (ferritin heavy chain 1)
- GATA1 (GATA binding protein 1)
- GATA2 (GATA binding protein 2)
- GP2 (glycoprotein 2)
- HLA-G (major histocompatibility complex, class I, G)
- HMMR (hyaluronan mediated motility receptor)
- HOXA7 (homeobox A7)
- HOXA9 (homeobox A9)
- IDH1 (isocitrate dehydrogenase (NADP(+)) 1)
- IDH2 (isocitrate dehydrogenase (NADP(+)) 2)
- IDO1 (indoleamine 2,3-dioxygenase 1)
- IL1B (interleukin 1 beta)
- IL24 (interleukin 24)
- IL3RA (interleukin 3 receptor subunit alpha)
- IL6 (interleukin 6)
- ILDR1 (immunoglobulin like domain containing receptor 1)
- KIR2DS1 (killer cell immunoglobulin like receptor, two Ig domains and short cytoplasmic tail 1)
- KIR3DL1 (killer cell immunoglobulin like receptor, three Ig domains and long cytoplasmic tail 1)
- KIT (KIT proto-oncogene, receptor tyrosine kinase)
- KLRC1 (killer cell lectin like receptor C1)
- KMT2A (lysine methyltransferase 2A)
- LAT2 (linker for activation of T cells family member 2)
- LILRB1 (leukocyte immunoglobulin like receptor B1)
- MGAT5 (alpha-1,6-mannosylglycoprotein 6-beta-N-acetylglucosaminyltransferase)
- MPO (myeloperoxidase)
- NECTIN2 (nectin cell adhesion molecule 2)
- NFKB1 (nuclear factor kappa B subunit 1)
- NPM1 (nucleophosmin 1)
- NR4A1 (nuclear receptor subfamily 4 group A member 1)
- NR4A3 (nuclear receptor subfamily 4 group A member 3)
- PLAUR (plasminogen activator, urokinase receptor)
- PRAME (PRAME nuclear receptor transcriptional regulator)
- PSIP1 (PC4 and SRSF1 interacting protein 1)
- PSMB8 (proteasome 20S subunit beta 8)
- PSMB9 (proteasome 20S subunit beta 9)
- PTEN (phosphatase and tensin homolog)
- PVR (PVR cell adhesion molecule)
- RARB (retinoic acid receptor beta)
- RELA (RELA proto-oncogene, NF-kB subunit)
- RUNX1 (RUNX family transcription factor 1)
- RUNX1T1 (RUNX1 partner transcriptional co-repressor 1)
- SLC29A1 (solute carrier family 29 member 1 (Augustine blood group))
- SMARCA5 (SNF2 related chromatin remodeling ATPase 5)
- SPI1 (Spi-1 proto-oncogene)
- SPP1 (secreted phosphoprotein 1)
- STAT5A (signal transducer and activator of transcription 5A)
- STAT5B (signal transducer and activator of transcription 5B)
- TAC1 (tachykinin precursor 1)
- TAP1 (transporter 1, ATP binding cassette subfamily B member)
- TAP2 (transporter 2, ATP binding cassette subfamily B member)
- TEK (TEK receptor tyrosine kinase)
- TKTL1 (transketolase like 1)
- TNF (tumor necrosis factor)
- TNFRSF10A (TNF receptor superfamily member 10a)
- TNFRSF10B (TNF receptor superfamily member 10b)
- TNFSF10 (TNF superfamily member 10)
- VEGFA (vascular endothelial growth factor A)
- XIAP (X-linked inhibitor of apoptosis)
